# phosphoglucomutase activity

Organism: Macaca mulatta
Source: Gene Ontology annotations
Aspect: molecular function
Evidence codes: IBA biological aspect of ancestor; IEA electronic annotation

Catalysis of the reaction: alpha-D-glucose 1-phosphate = alpha-D-glucose 6-phosphate.

Genes annotated directly (4):
- PGM2 (phosphoglucomutase 2): enables, IEA
- PGM5 (phosphoglucomutase 5): enables, IEA
- PGM2L1 (phosphoglucomutase 2 like 1): enables, IEA
- PGM1 (phosphoglucomutase 1): enables, IEA; IBA

Shown not to apply (1):
- PGM5 : enables, IBA

Identifier: GO:0004614
Parent terms: is a intramolecular phosphotransferase activity
